Organism: Saccharomyces cerevisiae S288C
Source: Alliance of Genome Resources disease annotations
Evidence codes: IEA electronic annotation

Associated genes (1):
- UGA1 (4-aminobutyrate transaminase): implicated via orthology, IEA based on ABAT (Hsa)

Disease: GABA aminotransferase deficiency
A gamma-amino butyric acid metabolism disorder that is characterized by a defect in the gene coding for gamma-aminobutyrate transaminase, which is responsible for catabolism of gamma-aminobutyric acid (GABA), an important, mostly inhibitory neurotransmitter in the central nervous system, into succinic semialdehyde.
Identifier: DOID:0060174
Synonyms: 4 alpha aminobutyrate transaminase deficiency; GABA-transaminase deficiency; Gamma aminobutyrate transaminase deficiency; gamma aminobutyric acid transaminase deficiency; gamma-amino butyric acid transaminase deficiency
Parent terms: is a gamma-amino butyric acid metabolism disorder; is a amino acid metabolic disorder
